# autonomic nervous system neoplasm

Organism: Homo sapiens
Source: Harmonizome dataset GWASdb SNP-Disease Associations
Set type: disease
Association: gene-disease associations by manual GWAS curation
Measurement: genetic association by data aggregation from genome-wide association and other genetic association studies

A peripheral nervous system neoplasm that is located_in the autonomic nervous system. (Human Disease Ontology, DOID_2621)

Genes (62):
BARD1, CASC15, LMO1, HACE1, HSD17B12, LIN28B, SLC24A3, RSRC1, CPZ, XPO4, DDX4, IKZF1, CALCOCO2, IL31RA, DNAH7, LRRC69, TIAM1, ABCA12, MORC3, STIM2, SLC39A10, LRP1B, DRD1, SPHKAP, JARID2,
STK4, PEX14, RPRD2, NXPH1, SKIC2, NR5A2, PNLIP, SLC22A4, GLCCI1, ATF6, NRSN1, NKAIN3, UGT1A10, IRF4, TOX, SH3YL1, ABCC13, SLC67A1-AS, MAMDC2, LOC285768, DDAH1, SDK1, KCTD10, MED13L, KCNK10,
MMAB, SLC38A9, UBE3B, ARHGAP26, TTLL6, SFTA3, DLGAP1, PLSCR3, MSRA, EXT1, MVK, DGKI

Link: http://jjwanglab.org/gwasdb/gwasdb2/gwasdb2/go_trait/DOID:2621
